Organism: Arabidopsis thaliana
Source: Gene Ontology annotations
Aspect: biological process
Evidence codes: IBA biological aspect of ancestor; IEA electronic annotation; TAS traceable author statement

Genes annotated directly (3):
- NRPB11: involved in, IEA; IBA
- NRPB4: acts upstream of or within, TAS PMID:9488692
- TAF13 (TBP-associated factor 13): involved in, IEA; IBA

Genes annotated directly: involved in, IBA (21):
- NRPB5
- AT1G62886 (Nucleotide excision repair, TFIIH, subunit TTDA)
- RPB5E
- AT3G61420
- AT3G16680
- AT1G12400 (Nucleotide excision repair, TFIIH, subunit TTDA)
- UVH6 (RAD3-like DNA-binding helicase protein)
- NRPB3
- AT1G31240
- RPB5D
- AT5G15570
- NRPB6A
- RPB5C
- AT1G55750
- TAF8 (TBP-associated factor 8)
- AT3G02160
- NRPE5
- NRPB6B
- NRPE3B
- NRPB10 (RNA polymerases N / 8 kDa subunit)
- AT1G61700 (RNA polymerases N / 8 kDa subunit)

Genes annotated directly: involved in, IEA (18):
- AT5G19490 (Histone superfamily protein)
- NRPB1
- pBRP2 (Cyclin-like family protein)
- AT4G10680
- TBP1
- AT3G10330 (Cyclin-like family protein)
- TBP2 (TATA binding protein 2)
- TAF2 (TBP-associated factor 2)
- AT1G75510
- TFIIB
- HAF2 (histone acetyltransferase of the TAFII250 family 2)
- HAF01 (HAC13 protein (HAC13))
- AT5G50940 (RNA-binding KH domain-containing protein)
- AT3G52270
- TAF4 (TBP-associated factor 4)
- NF-YC11 (nuclear factor Y, subunit C11)
- TAF4B (TBP-associated factor 4B)
- PBRP (plant-specific TFIIB-related protein)

Further genes annotated to more specific terms (75):
AT4G17020 EER4 XPB1 ELF7 AT2G42780 AT1G71080 PCFS4 SRD2 VIP4 AT2G34210 AT1G18340 B160 TAF11b CDKD1;1 SIEL NRPD2B TAFII15 EER5 AT1G07480 WDR5a AT1G63210 TAF12 SPT42 AT5G08565 SPT16
AT4G20810 CAK4 TAF6B AT4G20330 MYB4R1 AT1G07470 AT5G38050 AT4G21010 ABH1 NRPD2A TAF5 CLF TAF7 HAG1 AT1G71730 AT4G20340 GTA2 FIE CYCH;1 AT2G36480 GTB1 WDR5b TAF11 TAFII21 GTF2H2
TAFII59 AT4G24440 PHP AT1G05910 ELF8 NRPB9B AT1G66500 EMB1895 AT5G46030 EMF1 AT4G30825 AT5G59230 TFIIS AT1G03280 CBP20 KTF1 XPB2 RAP74 NRPB7 NRPB9A AT5G43620 CDKD1;3 AT3G15120 AT3G27100 NRPB2

GO term: transcription by RNA polymerase II
The synthesis of RNA from a DNA template by RNA polymerase II (RNAP II), originating at an RNA polymerase II promoter. Includes transcription of messenger RNA (mRNA) and certain small nuclear RNAs (snRNAs).
Identifier: GO:0006366
Synonyms: transcription from Pol II promoter; transcription from RNA polymerase II promoter
Parent terms: is a DNA-templated transcription
Child terms with annotated genes: transcription initiation at RNA polymerase II promoter (57); transcription elongation by RNA polymerase II (22); termination of RNA polymerase II transcription (5); mRNA transcription by RNA polymerase II (3); snRNA transcription by RNA polymerase II (2)
